Gene list: thiol
Species: Homo sapiens
Database: Harmonizome dataset GeneRIF Biological Term Annotations
Set type: biological term
Association: gene-biological term associations from literature-supported statements describing functions of genes
Measurement: association by literature curation

Genes (47):
A2M, ABCA1, ALB, BOLA1, CALR, CANX, CD1D, COL10A1, CTNS, CTSV, DDIT3, EDNRB, GAPDH, GFER, GLRX2, GSTA1, HDAC8, HMGB1, IFI30, IKBKB, ITGAV, ITGB3, LRAT, MPO, NFKB1,
NOS3, P2RY12, PANX1, PARK7, PDIA3, PRDX1, PRDX2, PRDX6, PTEN, PTGDS, PTPN1, RB1, RELA, SCO1, SCO2, SLC16A1, TGFB1, TRPA1, TXN, TXNDC15, UGT1A1, VWF
